aromatic amino acid transmembrane transporter activity
Mus musculus, Gene Ontology annotations

Enables the transfer of aromatic amino acids from one side of a membrane to the other. Aromatic amino acids have an aromatic ring.

Identifier: GO:0015173
Parent terms: is a carboxylic acid transmembrane transporter activity
Child terms with annotated genes: L-histidine transmembrane transporter activity (5); L-tyrosine transmembrane transporter activity (1); L-phenylalanine transmembrane transporter activity (2); L-tryptophan transmembrane transporter activity (3)
Aspect: molecular function
Evidence codes: IDA direct assay; IEA electronic annotation; ISO sequence orthology

Genes annotated directly (4):
- Slc7a5 (solute carrier family 7 (cationic amino acid transporter, y+ system), member 5): enables, IEA; ISO
- Slc6a14 (solute carrier family 6 (neurotransmitter transporter), member 14): enables, ISO
- Slc16a10 (solute carrier family 16 (monocarboxylic acid transporters), member 10): enables, IDA PMID:16245314; ISO; IEA
- Slc3a2 (solute carrier family 3 (activators of dibasic and neutral amino acid transport), member 2): enables, IEA; ISO

Further genes annotated to more specific terms (7):
- Slc15a4 (solute carrier family 15, member 4)
- Slc36a4 (solute carrier family 36 (proton/amino acid symporter), member 4)
- Slc38a3 (solute carrier family 38, member 3)
- Slc38a5 (solute carrier family 38, member 5)
- Slc43a2 (solute carrier family 43, member 2)
- Slc66a1 (solute carrier family 66 member 1)
- Slc7a1 (solute carrier family 7 (cationic amino acid transporter, y+ system), member 1)
